congenital muscular dystrophy-dystroglycanopathy type A2
Homo sapiens, Rat Genome Database disease ontology annotations

A congenital muscular dystrophy-dystroglycanopathy type A that has material basis in homozygous or compound heterozygous mutation in POMT2 on 14q24.3.

Identifier: DOID:0111240
Synonyms: congenital muscular dystrophy-dystroglycanopathy with brain and eye anomalies, type A2; MDDGA2; muscular dystrophy-dystroglycanopathy (congenital with brain and eye anomalies), type A, 2; Walker-Warburg syndrome or muscle-eye-brain disease, POMT2-related
Parent terms: is a congenital muscular dystrophy-dystroglycanopathy type A
Evidence codes: IAGP association of genotype and phenotype

Genes annotated directly (1):
- POMT2 (protein O-mannosyltransferase 2): IAGP from ClinVar; IAGP from OMIM; IAGP from ClinVar PMID:15894594; 10 more
